# mitochondrial membrane

Organism: Rattus norvegicus
Source: Gene Ontology annotations
Aspect: cellular component
Further genes annotated only to more specific terms: 534
Evidence codes: EXP inferred from experiment; IBA biological aspect of ancestor; IDA direct assay; IEA electronic annotation; IMP mutant phenotype; ISO sequence orthology; ISS sequence or structural similarity

Either of the lipid bilayers that surround the mitochondrion and form the mitochondrial envelope.

Genes annotated directly (55):
- Acadl (acyl-CoA dehydrogenase, long chain): located in, IDA PMID:3813556
- Acadm (acyl-CoA dehydrogenase medium chain): located in, IDA PMID:3813556; ISO
- Acads (acyl-CoA dehydrogenase short chain): located in, IDA PMID:3813556
- Acsl4 (acyl-CoA synthetase long-chain family member 4): located in, IDA PMID:12147264
- Aifm2 (AIF family member 2, ferroptosis suppressor): is active in, IBA | located in, IEA; ISO
- Aldh18a1 (aldehyde dehydrogenase 18 family, member A1): located in, IDA PMID:6131890
- Alpl (alkaline phosphatase, biomineralization associated): is active in, ISS; IEA; ISO | located in, ISS; IEA
- Anxa1 (annexin A1): located in, IDA PMID:10806526
- Aqp8 (aquaporin 8): located in, IDA PMID:33892285
- Bax (BCL2 associated X, apoptosis regulator): located in, IDA PMID:10724126; IDA PMID:16084019; ISO
- Bcl2l1 (Bcl2-like 1): colocalizes with, IDA PMID:23792689 | located in, ISO
- Bcl2l2 (Bcl2-like 2): located in, IDA PMID:10724126; IEA; ISO
- Calm1 (calmodulin 1): colocalizes with, IMP PMID:23792689
- Calm2 (calmodulin 2): colocalizes with, IMP PMID:23792689
- Calm3 (calmodulin 3): colocalizes with, IMP PMID:23792689
- Cfl1 (cofilin 1): located in, IDA PMID:27642592
- Clic1 (CLIC family member 1): located in, IDA PMID:26777142
- Crls1 (cardiolipin synthase 1): located in, IDA PMID:1657995
- Dnm1l (dynamin 1-like): colocalizes with, IDA PMID:23792689
- Elk1 (ETS transcription factor ELK1): located in, IDA PMID:16549787
- Etfdh (electron transfer flavoprotein dehydrogenase): located in, IDA PMID:16248429; ISO
- Flvcr1 (FLVCR choline and heme transporter 1): is active in, ISO | located in, ISO
- Fndc1 (fibronectin type III domain containing 1): located in, IDA PMID:19723622
- Gabbr1 (gamma-aminobutyric acid type B receptor subunit 1): located in, IDA PMID:17924569
- Gpam (glycerol-3-phosphate acyltransferase, mitochondrial): located in, IDA PMID:18167308
- Gper1 (G protein-coupled estrogen receptor 1): located in, IDA PMID:22919059; IEA
- Haao (3-hydroxyanthranilate 3,4-dioxygenase): located in, IDA PMID:3346732
- Irgm (immunity-related GTPase M): is active in, ISS; ISO | located in, ISS; IEA
- Ivd (isovaleryl-CoA dehydrogenase): located in, IDA PMID:3813556
- Kif28 (kinesin family member 28): located in, IDA PMID:21693574; IEA
- Lyn (LYN proto-oncogene, Src family tyrosine kinase): located in, IDA PMID:12007793
- Mavs (mitochondrial antiviral signaling protein): is active in, ISO | located in, ISO
- Mff (mitochondrial fission factor): colocalizes with, IMP PMID:23792689 | located in, ISO
- mt-Co2 (cytochrome c oxidase II, mitochondrial): is active in, IBA | located in, IEA; ISO
- Nat8l (N-acetyltransferase 8-like): is active in, IBA | located in, EXP PMID:18621030; IEA; ISO
- Nme2 (NME/NM23 nucleoside diphosphate kinase 2): located in, IDA PMID:11831846
- Nrgn (neurogranin): located in, IDA PMID:8891262
- Ogdh (oxoglutarate dehydrogenase): located in, ISS
- Ogt (O-linked N-acetylglucosamine (GlcNAc) transferase): located in, EXP PMID:24995978; IEA
- Pafah2 (platelet-activating factor acetylhydrolase 2): located in, EXP PMID:10085103; IEA
- Pgam5 (PGAM family member 5, mitochondrial serine/threonine protein phosphatase): is active in, ISO
- Plcd1 (phospholipase C, delta 1): located in, IDA PMID:15107298
- Selenon (selenoprotein N): is active in, IEA; ISO
- Sfxn3 (sideroflexin 3): located in, IDA PMID:15864810; ISS; IEA; ISO
- Slc22a3 (solute carrier family 22 member 3): located in, IDA PMID:27659446; IEA; ISO
- Slc25a1 (solute carrier family 25 member 1): is active in, ISO
- Slc25a15 (solute carrier family 25 member 15): located in, EXP PMID:15057822; IEA; ISO
- Slc25a4 (solute carrier family 25 member 4): located in, ISS
- Snph (syntaphilin): located in, IDA PMID:12941459
- Tmem126b (transmembrane protein 126B): located in, EXP PMID:22982022; IEA; ISO
- Tmem14a (transmembrane protein 14A): is active in, IBA | located in, IEA; ISO
- Tmem14c (transmembrane protein 14C): is active in, IBA | located in, IEA
- Tmem14cl1 (transmembrane protein 14C like 1): is active in, IBA | located in, IEA
- Tomm70 (translocase of outer mitochondrial membrane 70): is active in, IEA; ISO
- Uqcrfs1 (ubiquinol-cytochrome c reductase, Rieske iron-sulfur polypeptide 1): located in, IDA PMID:16023995; IEA

Genes annotated directly: located in, ISO (48):
- Abcb7 (ATP binding cassette subfamily B member 7)
- Acad9 (acyl-CoA dehydrogenase family, member 9)
- Acadvl (acyl-CoA dehydrogenase, very long chain)
- Agk (acylglycerol kinase)
- Antkmt (adenine nucleotide translocase lysine methyltransferase)
- Atp5f1b (ATP synthase F1 subunit beta)
- Atxn3 (ataxin 3)
- Bak1 (BCL2-antagonist/killer 1)
- Bik (BCL2-interacting killer)
- Cebpzos (CEBPZ opposite strand)
- Cox4i2 (cytochrome c oxidase subunit 4i2)
- Cox5a (cytochrome c oxidase subunit 5A)
- Cox5b (cytochrome c oxidase subunit 5B)
- Cox6a1 (cytochrome c oxidase subunit 6A1)
- Cox6b1 (cytochrome c oxidase subunit 6B1)
- Cox6c (cytochrome c oxidase subunit 6C)
- Cox7b (cytochrome c oxidase subunit 7B)
- Cox7cl1 (cytochrome c oxidase subunit 7C like 1)
- Coxfa4 (cytochrome c oxidase associated subunit FA4)
- Cyb5r3 (cytochrome b5 reductase 3)
- Ghitm (growth hormone inducible transmembrane protein)
- Gsdmd (gasdermin D)
- Ifi27l2a (interferon, alpha-inducible protein 27 like 2A)
- Ikbke (inhibitor of nuclear factor kappa B kinase subunit epsilon)
- Lyrm7 (LYR motif containing 7)
- mt-Nd1 (NADH dehydrogenase 1, mitochondrial)
- Ndufa1 (NADH:ubiquinone oxidoreductase subunit A1)
- Ndufa13 (NADH:ubiquinone oxidoreductase subunit A13)
- Ndufa2 (NADH:ubiquinone oxidoreductase subunit A2)
- Ndufa9 (NADH:ubiquinone oxidoreductase subunit A9)
- Ndufaf4 (NADH:ubiquinone oxidoreductase complex assembly factor 4)
- Ndufs3 (NADH:ubiquinone oxidoreductase core subunit S3)
- Neu4 (neuraminidase 4)
- Pla2g4b (phospholipase A2 group IVB)
- Plscr3 (phospholipid scramblase 3)
- Rcc1l (RCC1 like)
- Reep1 (receptor accessory protein 1)
- Slc25a27 (solute carrier family 25, member 27)
- Slc25a33 (solute carrier family 25 member 33)
- Slc25a48 (solute carrier family 25, member 48)
- Slc9b2 (solute carrier family 9 member B2)
- Smim30 (small integral membrane protein 30)
- Surf1 (SURF1, cytochrome c oxidase assembly factor)
- Tomm40 (translocase of outer mitochondrial membrane 40)
- Trak1 (trafficking kinesin protein 1)
- Vdac1 (voltage-dependent anion channel 1)
- Vdac2 (voltage-dependent anion channel 2)
- Vps13a (vacuolar protein sorting 13 homolog A)

Genes annotated directly: located in, ISS; ISO (5):
- Atcay (ATCAY kinesin light chain interacting caytaxin)
- Micu1 (mitochondrial calcium uptake 1)
- Oma1 (OMA1 zinc metallopeptidase)
- Slc39a9 (solute carrier family 39, member 9)
- Stx17 (syntaxin 17)

Genes annotated directly: located in, IEA; ISO (32):
- Abcb10 (ATP binding cassette subfamily B member 10)
- Traf3ip3 (TRAF3 interacting protein 3)
- Smpd5 (sphingomyelin phosphodiesterase 5)
- Pla2g4c (phospholipase A2 group IVC)
- Ucp2 (uncoupling protein 2)
- Map1lc3b (microtubule-associated protein 1 light chain 3 beta)
- Slc25a2 (solute carrier family 25 member 2)
- Vrk2 (VRK serine/threonine kinase 2)
- Abcb8 (ATP binding cassette subfamily B member 8)
- Ppox (protoporphyrinogen oxidase)
- Plekhn1 (pleckstrin homology domain containing N1)
- mt-Co3 (cytochrome c oxidase III, mitochondrial)
- Rars2 (arginyl-tRNA synthetase 2, mitochondrial)
- Rnf144b (ring finger protein 144B)
- Becn1 (beclin 1)
- Zdhhc8 (zDHHC palmitoyltransferase 8)
- mt-Co1 (cytochrome c oxidase I, mitochondrial)
- Cox7c (cytochrome c oxidase subunit 7C)
- Cox4i1 (cytochrome c oxidase subunit 4i1)
- Slc25a19l1 (solute carrier family 25 member 19 like 1)
- Ndufa6 (NADH:ubiquinone oxidoreductase subunit A6)
- C1h19orf12 (similar to human chromosome 19 open reading frame 12)
- Tmx1 (thioredoxin-related transmembrane protein 1)
- Ndufb6 (NADH:ubiquinone oxidoreductase subunit B6)
- Slc30a9 (solute carrier family 30 member 9)
- Acad11 (acyl-CoA dehydrogenase family, member 11)
- Bcl2 (BCL2, apoptosis regulator)
- Lrrk2 (leucine-rich repeat kinase 2)
- Cox8a (cytochrome c oxidase subunit 8A)
- Oxa1l (OXA1L mitochondrial inner membrane insertase)
- Fech (ferrochelatase)
- Fkbp8 (FKBP prolyl isomerase 8)

Genes annotated directly: located in, IEA (60):
Mcur1, Timmdc1, Cox10, Atp5mgl3, Stard13, Akap1, Atp5mc2l2, Card19, Cyp11b2l1, Higd2a, Higd1b, Hsd3b1, Cox16, Atp5mc1l1, Hsd3b3, Coq10a, Rab11fip5, Smcp, Atp5mc3, Atp5mkl1, Mapk8ip1, Atp5mc2l1, Pln, Higd1a, Hkdc1,
Bnip3l, Kmo, Pemt, Higd2al1, Cyp27b1, Gramd4, Slc25a44, Cyp11b3, Apoo, Ndufab1, Higd1c, Coa3, Hsd3b2, mt-Atp8, Atp5mc1, Higd1al1, Letmd1, Hsd3b5, Letm2, Atp5mc2, Cyp11b2, Htra2, LOC120094262, Apool, Tspo,
Exd2, LOC120097069, ENSRNOG00000070521, Coq10b, Gpd2, Pet100, Apool2, Sfxn2, Sfxn4, Timm21

Genes annotated directly: located in, ISS; IEA (7):
- Atg9a (autophagy related 9A)
- Atp5mj (ATP synthase membrane subunit j)
- Ccdc90b (coiled-coil domain containing 90B)
- Nrp1 (neuropilin 1)
- Rab7a (RAB7A, member RAS oncogene family)
- Rhbdd1 (rhomboid domain containing 1)
- Tmem135 (transmembrane protein 135)

Genes annotated directly: located in, ISS; IEA; ISO (32):
Abcd1, Abcg2, Abhd6, Afg1l, Atp5mk, Atpsckmt, Bid, Bnip1, Bnip3, Bok, Canx, Clu, Coq8a, Coq8b, Dars2, Degs1, Fam162a, Flvcr2, Ngrn, Plaat3, Pnpla8, Prkca, Rnf5, Slc22a4, Slc25a19,
Slc29a3, Slc8b1, Slmap, Sord, Tmco1, Tmx2, Ubiad1

Genes annotated directly: is active in, IBA (5):
Opa1, Slc25a28, Slc25a37, Cox7a1, Sdhb

Genes annotated directly: is active in, IBA | located in, ISO (4):
- Cox7a2 (cytochrome c oxidase subunit 7A2)
- Ifi27 (interferon, alpha-inducible protein 27)
- Tafazzin (tafazzin, phospholipid-lysophospholipid transacylase)
- Tmem70 (transmembrane protein 70)

Shown not to apply (1):
- Slc9b2 : located in, ISO

Identifier: GO:0031966
Parent terms: is a organelle membrane; part of mitochondrial envelope
Child terms with annotated genes: mitochondrial outer membrane (216); mitochondrial inner membrane (478); mitochondrial inner-outer membrane contact site (1)
